Gene list: intercalated disc
Species: Homo sapiens
Database: Harmonizome dataset GO Cellular Component Annotations 2025
Description: A complex cell-cell junction at which myofibrils terminate in cardiomyocytes; mediates mechanical and electrochemical integration between individual cardiomyocytes. The intercalated disc contains regions of tight mechanical attachment (fasciae adherentes and desmosomes) and electrical coupling (gap junctions) between adjacent cells. (Gene Ontology, GO_0014704)
Link: http://amigo.geneontology.org/amigo/term/GO:0014704
Set type: cellular component
Association: gene-cellular component associations from curated gene annotations
Measurement: association by literature curation

Genes (33):
- AKAP6 (A-kinase anchoring protein 6)
- ANK2 (ankyrin 2)
- ANK3 (ankyrin 3)
- ATP1B1 (ATPase Na+/K+ transporting subunit beta 1)
- ATP2A2 (ATPase sarcoplasmic/endoplasmic reticulum Ca2+ transporting 2)
- CDH2 (cadherin 2)
- CTNNA3 (catenin alpha 3)
- CXADR (CXADR cell adhesion molecule)
- DES (desmin)
- DLG1 (discs large MAGUK scaffold protein 1)
- DSC3 (desmocollin 3)
- DSG2 (desmoglein 2)
- DSPP (dentin sialophosphoprotein)
- FGF13 (fibroblast growth factor 13)
- FXYD1 (FXYD domain containing ion transport regulator 1)
- GJA1 (gap junction protein alpha 1)
- GJA5 (gap junction protein alpha 5)
- GJD3 (gap junction protein delta 3)
- JUP (junction plakoglobin)
- KCNA5 (potassium voltage-gated channel subfamily A member 5)
- NOL6 (nucleolar protein 6)
- OBSL1 (obscurin like cytoskeletal adaptor 1)
- PGM5 (phosphoglucomutase 5)
- PIK3CA (phosphatidylinositol-4,5-bisphosphate 3-kinase catalytic subunit alpha)
- PKN1 (protein kinase N1)
- PKP2 (plakophilin 2)
- RANGRF (RAN guanine nucleotide release factor)
- SCN1B (sodium voltage-gated channel beta subunit 1)
- SCN4B (sodium voltage-gated channel beta subunit 4)
- SCN5A (sodium voltage-gated channel alpha subunit 5)
- SLC8A1 (solute carrier family 8 member A1)
- TMEM65 (transmembrane protein 65)
- YWHAH (tyrosine 3-monooxygenase/tryptophan 5-monooxygenase activation protein eta)
